Organism: Homo sapiens
Source: Enrichr library BioPlex 2017
Set type: proteins that physically interact with the named protein or belong to its complex
Resource: http://bioplex.hms.harvard.edu/

Genes (11):
FCGR2A FXYD1 HPRT1 HSD17B6 IQCF1 MED7 MYEOV NFKBIA SOX2 SPINK2 SPRED2

Gene set: PRTFDC1
